Transcription factor: PHOX2A (paired like homeobox 2A)
Species: Homo sapiens
Database: ChEA3 tissue library, adipose
Content: genes co-expressed with the factor in samples of this tissue

Co-expressed genes (300):
SUMO2P6, RP11-345J4.3, CTD-2353N24.1, IFNA5, SPACA1, TMPRSS11A, IPMKP1, CBX3P1, RP1-203P18.1, RP11-560B16.5, RP11-422P24.9, CTC-311G1.1, RP11-584P21.4, CACYBPP1, FCF1P3, MARK3P1, RP11-59H7.1, RPL7P39, CCDC74BP1, RP11-646I19.1, CTC-571O20.1, RP11-347C12.3, BANF1P3, NPM1P32, C19orf48P,
KCNG3, POM121L14P, PTPN2P1, BTBD17, GSTA9P, RP11-885L14.1, RP11-514O12.4, RP11-270F18.2, HSF5, PRELID3BP4, RP11-17E4.1, RP11-172F4.2, RPEP3, RP11-346C16.2, RPL17P33, RPS7P5, RP4-566D2.1, ARTN, CTD-2110K23.1, AC079922.2, FTLP1, MTND4LP30, AC007229.3, FSD2, RP11-263K19.8,
ELOA3BP, RP11-20I23.3, RPL7P52, HSFY1, AC011406.2, RP11-468E2.6, RP11-504P24.5, CAGE1, NPM1P34, YRDCP1, RP11-47G11.2, DKC1, RP11-476C8.2, OSTCP8, RBM43P1, RP11-209A2.1, HNRNPA1P73, RP11-803B1.2, RP11-249L21.4, RP11-473O4.1, RPL15P20, RPS24P8, PGAM1P11, MS4A5, OXGR1,
RP11-270C12.3, GRK7, PGBP, RP11-20O24.1, AC138645.2, RBM22P4, RP11-182I10.1, KRT36, CA15P1, GLYATL1P1, PGAM1P5, RP4-687K1.2, UBE2V1P2, HSPD1P16, RP11-302B13.5, RP11-874G11.1, DUTP1, RP11-460G11.2, GAPDHP76, RP11-296P7.4, RP11-11M20.2, RETN, NBPF17P, DDX55P1, LCN1P1,
RP11-292B8.2, SAPCD2P3, TMEM45B, H3C9P, RP11-10L12.2, ZG16, ASIP, RP4-633I8.3, RP11-687F6.4, AC068044.1, RPL21, PMS2P11, RP13-128O4.3, CSKMT, SETP4, PPP1R27, PSG10P, RP11-624D20.1, RPS2P4, TMEM74, RP11-390P2.2, COX6CP1, TRO, MTND1P11, EIF2S2P5,
LRRC18, TMPRSS11D, RP11-564A8.4, CTD-2522E6.4, RP11-225N10.3, CTC-325H20.7, NANOGNB, AC073551.1, RP11-766H1.1, ASCL5, RANBP1, EIF4A2P4, RPL7P36, RP11-378J18.6, RP11-80I15.1, RP11-315D13.1, KHDC1, SMURF2, RP11-618P17.4, MRPL37P1, RP11-449H3.1, ARHGAP42P5, ADAM21P1, KLHL2P1, AC008280.3,
EFCAB8, RAD17P2, RP11-468O2.1, NLRP8, ZNF322P1, DUXA, RP11-384B12.3, RPL23A, GAPDHP68, GDI2P2, ZNF355P, RAD21L1, GNAQP1, GNL3LP1, TM4SF19-DYNLT2B, CTD-2192J16.20, RP11-570G20.1, RP11-295B17.6, TMPRSS15, MKRN2OS, RP11-357G3.1, HOATZ, MTND5P14, PGPEP1L, RPL15P18,
CTD-2550O8.5, NIP7P3, IFITM9P, RBMX, CTD-2207O23.12, RP11-834C11.12, BNIP3P40, RP11-36C20.1, METTL21AP1, XXBAC-BPG32J3.22, ZSCAN4, HNRNPA1P15, RPL23AP23, NPM1P33, RWDD4P1, ELAVL4, NPM1P14, TEX11, INSL3, SLC36A3, ABCG5, GCNT7, AC136289.1, QRSL1P3, CDCA4P4,
SEC13P1, RP1-199J3.5, AC124914.3, SBK3, OR51F2, AL034550.1, SLC46A2, ZNF638, BLTP3A, EEF1B2P1, SAMD11P1, CH17-8C20.5, CHRNA3, SAXO1, RP11-95J11.1, USP9YP3, RP4-635A23.3, DMBT1L1, APOC4, RPL17-C18orf32, RP11-2I17.1, SCN10A, CSNK1A1P1, TMEM107, FTH1P1,
SLCO5A1, AC108925.1, AC006033.22, EEF1A1P4, ADARB2, GS1-165B14.2, BIN2P1, RP11-383G6.4, SPATC1, AD000671.6, STARD6, FLT3, ELOA2, PDSS1P1, GAPDHP72, CTC-359D24.3, SPATA21, EGLN3P1, ST18, SLC5A10, POM121B, PHKA1P1, ZNF90P1, RPL3, CDK18,
ESRRAP1, CDK5R1, TAF1D, RP11-298A10.2, PTCHD3P3, NOP58, CYP2W1, RPL23AP57, GDF7, TAS2R5, GAPDHP61, RNASEK-C17orf49, NOTO, RPL7P41, NUDT10, RP11-216L13.17, CTAGE9, NKX2-3, RP11-290L1.4, WFDC8, DPP9, RPL13, PIPOX, ANAPC1P1, SDS,
ACER1, FUT7, LY6G5C, GPR141, KCNA6, RP11-74D7.1, GTF2IRD1P1, ISCA2P1, EIF4A2, TFR2, RPS3P2, ADCY3, ASB18, EIF4BP6, NOXO1, GNA15, RP11-146N23.1, AC109829.2, AL645728.1, RP5-1056L3.3, AC009302.2, JAKMIP2, RP11-668G10.2, GP5, RP11-420A21.1
